Organism: Homo sapiens
Source: miEAA, GO Annotations indirect mature

microRNAs (55):
- hsa-miR-1277-5p
- hsa-miR-181a-5p
- hsa-miR-190a-3p
- hsa-miR-19a-3p
- hsa-miR-19b-3p
- hsa-miR-221-3p
- hsa-miR-25-3p
- hsa-miR-30a-5p
- hsa-miR-30b-5p
- hsa-miR-30c-5p
- hsa-miR-30d-5p
- hsa-miR-30e-5p
- hsa-miR-3194-5p
- hsa-miR-32-5p
- hsa-miR-324-3p
- hsa-miR-329-3p
- hsa-miR-335-5p
- hsa-miR-362-3p
- hsa-miR-363-3p
- hsa-miR-367-3p
- hsa-miR-3689d
- hsa-miR-377-5p
- hsa-miR-3922-5p
- hsa-miR-3941
- hsa-miR-4468
- hsa-miR-455-3p
- hsa-miR-4676-5p
- hsa-miR-4753-5p
- hsa-miR-4756-3p
- hsa-miR-4789-3p
- hsa-miR-4789-5p
- hsa-miR-500a-3p
- hsa-miR-5011-5p
- hsa-miR-517a-3p
- hsa-miR-5186
- hsa-miR-575
- hsa-miR-582-3p
- hsa-miR-603
- hsa-miR-6083
- hsa-miR-6086
- hsa-miR-6134
- hsa-miR-625-3p
- hsa-miR-6499-3p
- hsa-miR-6516-5p
- hsa-miR-665
- hsa-miR-6840-3p
- hsa-miR-6851-5p
- hsa-miR-6858-3p
- hsa-miR-6880-5p
- hsa-miR-7847-3p
- hsa-miR-8485
- hsa-miR-885-5p
- hsa-miR-9-5p
- hsa-miR-92a-3p
- hsa-miR-92b-3p

microRNA set: positive regulation of protein deubiquitination (GO:1903003)
